# BL1882 (DDIT4)

Organism: Homo sapiens
Source: Harmonizome dataset NURSA Protein Complexes
Set type: protein complex
Association: protein-protein complex associations by identification of protein in complex recovered using IP-MS
Measurement: protein complex by immuno-precipitation followed by mass spectrometry

Genes (102):
- TUBB2A (tubulin beta 2A class IIa)
- GTF2I (general transcription factor IIi)
- NUCLEOLIN (nucleolin multifunctional protein)
- EEF1G (eukaryotic translation elongation factor 1 gamma)
- HSP90AB1 (heat shock protein 90 alpha family class B member 1)
- ALX1 (ALX homeobox 1)
- VIM (vimentin)
- RBBP7 (RB binding protein 7, chromatin remodeling factor)
- SF3B1 (splicing factor 3b subunit 1)
- TARDBP (TAR DNA binding protein)
- DCD (dermcidin)
- FNDC11 (fibronectin type III domain containing 11)
- PTBP1 (polypyrimidine tract binding protein 1)
- RUVBL2 (RuvB like AAA ATPase 2)
- CDC5L (cell division cycle 5 like)
- CCT8 (chaperonin containing TCP1 subunit 8)
- CLIP1 (CAP-Gly domain containing linker protein 1)
- HSPA2 (heat shock protein family A (Hsp70) member 2)
- HSPA8 (heat shock protein family A (Hsp70) member 8)
- RPL11 (ribosomal protein L11)
- DYNC1H1 (dynein cytoplasmic 1 heavy chain 1)
- DDX39A (DExD-box helicase 39A)
- TRIM21 (tripartite motif containing 21)
- NELFB (negative elongation factor complex member B)
- LRCH1 (leucine rich repeats and calponin homology domain containing 1)
- HDAC1 (histone deacetylase 1)
- DSP (desmoplakin)
- ACTG2 (actin gamma 2, smooth muscle)
- DBT (dihydrolipoamide branched chain transacylase E2)
- NUMA1 (nuclear mitotic apparatus protein 1)
- GTF3C5 (general transcription factor IIIC subunit 5)
- SFPQ (splicing factor proline and glutamine rich)
- HNRNPK (heterogeneous nuclear ribonucleoprotein K)
- DDIT4 (DNA damage inducible transcript 4)
- TUBB4B (tubulin beta 4B class IVb)
- TUBB6 (tubulin beta 6 class V)
- C2CD3 (C2 domain containing 3 centriole elongation regulator)
- UBQLN1 (ubiquilin 1)
- EEF1D (eukaryotic translation elongation factor 1 delta)
- HSPA5 (heat shock protein family A (Hsp70) member 5)
- TRIP13 (thyroid hormone receptor interactor 13)
- LMNA (lamin A/C)
- DNAJA2 (DnaJ heat shock protein family (Hsp40) member A2)
- TOP2A (DNA topoisomerase II alpha)
- EIF4A2 (eukaryotic translation initiation factor 4A2)
- ATE1 (arginyltransferase 1)
- CPD (carboxypeptidase D)
- CCT4 (chaperonin containing TCP1 subunit 4)
- ESCO2 (establishment of sister chromatid cohesion N-acetyltransferase 2)
- WRNIP1 (WRN helicase interacting protein 1)
- TPR (translocated promoter region, nuclear basket protein)
- PPFIA3 (PPFI scaffold protein A3)
- DOCK7 (dedicator of cytokinesis 7)
- SMG6 (SMG6 nonsense mediated mRNA decay factor)
- HSP90AA1 (heat shock protein 90 alpha family class A member 1)
- HSPB1 (heat shock protein family B (small) member 1)
- HNRNPU (heterogeneous nuclear ribonucleoprotein U)
- NDRG1 (N-myc downstream regulated 1)
- FHAD1 (forkhead associated phosphopeptide binding domain 1)
- TBL1XR1 (TBL1X/Y related 1)
- NPAT (nuclear protein, coactivator of histone transcription)
- HSD17B4 (hydroxysteroid 17-beta dehydrogenase 4)
- DDX17 (DEAD-box helicase 17)
- SF3B3 (splicing factor 3b subunit 3)
- CLTC (clathrin heavy chain)
- TP53BP1 (tumor protein p53 binding protein 1)
- PCMTD1 (protein-L-isoaspartate (D-aspartate) O-methyltransferase domain containing 1)
- HNRNPR (heterogeneous nuclear ribonucleoprotein R)
- AVEN (apoptosis and caspase activation inhibitor)
- FUBP1 (far upstream element binding protein 1)
- GCN1 (GCN1 activator of EIF2AK4)
- TUBA1C (tubulin alpha 1c)
- B3GLCT (beta 3-glucosyltransferase)
- PUF60 (poly(U) binding splicing factor 60)
- ACTG1 (actin gamma 1)
- CDC42BPB (CDC42 binding protein kinase beta)
- FOCAD (focadhesin)
- SHANK3 (SH3 and multiple ankyrin repeat domains 3)
- TUBB (tubulin beta class I)
- EXOSC6 (exosome component 6)
- C4B (complement C4B (Chido/Rodgers blood group))
- DSG1 (desmoglein 1)
- EEF1A1 (eukaryotic translation elongation factor 1 alpha 1)
- EIF4A1 (eukaryotic translation initiation factor 4A1)
- DCTN1 (dynactin subunit 1)
- PCBP2 (poly(rC) binding protein 2)
- EEF1A2 (eukaryotic translation elongation factor 1 alpha 2)
- RUVBL1 (RuvB like AAA ATPase 1)
- IBTK (inhibitor of Bruton tyrosine kinase)
- HSPA1B (heat shock protein family A (Hsp70) member 1B)
- EPRS1 (glutamyl-prolyl-tRNA synthetase 1)
- LYZ (lysozyme)
- TRIM33 (tripartite motif containing 33)
- UNK (unk zinc finger)
- UBQLN4 (ubiquilin 4)
- CLTCL1 (clathrin heavy chain like 1)
- NBEAL1 (neurobeachin like 1)
- HSPA1L (heat shock protein family A (Hsp70) member 1 like)
- TUBA3E (tubulin alpha 3e)
- RAB33B (RAB33B, member RAS oncogene family)
- FLNA (filamin A)
- HSPA6 (heat shock protein family A (Hsp70) member 6)
